Organism: Saccharomyces cerevisiae S288C
Source: Alliance of Genome Resources disease annotations
Evidence codes: IEA electronic annotation

Associated genes (1):
- CCC2 (Cu(2+)-transporting P-type ATPase CCC2): implicated via orthology, IEA based on Atp7b (Rno)

Disease: renal adenoma
Identifier: DOID:2697
Synonyms: renal cell adenoma
Parent terms: is a kidney benign neoplasm; is a adenoma
